Martelella endophytica: curated Gene Ontology annotations
Source: UniProt-GOA
Evidence codes: EXP inferred from experiment

cellulase activity (molecular function, GO:0008810)
- cel5A (Endoglucanase): enables, EXP PMID:33523417
